# FOXP1-AS1

Organism: Homo sapiens
Source: Enrichr library lncHUB lncRNA Co-Expression
Set type: genes whose expression correlates most with the named gene across public RNA-seq samples
Resource: https://amp.pharm.mssm.edu/lnchub/

Genes (100):
- ADGRE2 (adhesion G protein-coupled receptor E2)
- AGO3 (argonaute RISC catalytic component 3)
- AGO4 (argonaute RISC component 4)
- ANKRD36 (ankyrin repeat domain 36)
- ANKRD36B (ankyrin repeat domain 36B)
- ANKRD44 (ankyrin repeat domain 44)
- ARID1B (AT-rich interaction domain 1B)
- ARL17A (ARF like GTPase 17A)
- ARL17B (ARF like GTPase 17B)
- ARRDC5 (arrestin domain containing 5)
- ATG16L2 (autophagy related 16 like 2)
- ATP8B4 (ATPase phospholipid transporting 8B4 (putative))
- ATXN3 (ataxin 3)
- BAZ2B (bromodomain adjacent to zinc finger domain 2B)
- BIN2 (bridging integrator 2)
- BTBD18 (BTB domain containing 18)
- C11orf21 (chromosome 11 open reading frame 21)
- C16orf54 (chromosome 16 open reading frame 54)
- C6orf163 (chromosome 6 open reading frame 163)
- CARD8 (caspase recruitment domain family member 8)
- CCDC200 (coiled-coil domain containing 200)
- CCDC62 (coiled-coil domain containing 62)
- CD33 (CD33 molecule)
- CLEC12A (C-type lectin domain family 12 member A)
- CNTRL (centriolin)
- CSF3R (colony stimulating factor 3 receptor)
- DOCK2 (dedicator of cytokinesis 2)
- DOCK8 (dedicator of cytokinesis 8)
- EBLN2 (endogenous Bornavirus like nucleoprotein 2)
- EVI2B (ecotropic viral integration site 2B)
- FAM186B (family with sequence similarity 186 member B)
- FLT3 (fms related receptor tyrosine kinase 3)
- GAB3 (GRB2 associated binding protein 3)
- GAPT (GRB2 binding adaptor protein, transmembrane)
- GCNT7 (glucosaminyl (N-acetyl) transferase family member 7)
- GOLGA8K (golgin A8 family member K)
- GOLGA8R (golgin A8 family member R)
- HACD4 (3-hydroxyacyl-CoA dehydratase 4)
- HELB (DNA helicase B)
- HELZ (helicase with zinc finger)
- IKZF1 (IKAROS family zinc finger 1)
- INO80D (INO80 complex subunit D)
- INPP5D (inositol polyphosphate-5-phosphatase D)
- IRAK3 (interleukin 1 receptor associated kinase 3)
- ITGA4 (integrin subunit alpha 4)
- KANSL1 (KAT8 regulatory NSL complex subunit 1)
- KMT2A (lysine methyltransferase 2A)
- KMT2D (lysine methyltransferase 2D)
- LINGO3 (leucine rich repeat and Ig domain containing 3)
- LRRC37A (leucine rich repeat containing 37A)
- LRRC37A2 (leucine rich repeat containing 37 member A2)
- MACROH2A1 (macroH2A.1 histone)
- MDM4 (MDM4 regulator of p53)
- MIS18BP1 (MIS18 binding protein 1)
- MPHOSPH9 (M-phase phosphoprotein 9)
- NAIP (NLR family apoptosis inhibitory protein)
- NCKAP1L (NCK associated protein 1 like)
- NFE2 (nuclear factor, erythroid 2)
- NKTR (natural killer cell triggering receptor)
- NPIPB5 (nuclear pore complex interacting protein family member B5)
- NPIPB6 (nuclear pore complex interacting protein family member B6)
- NPIPB8 (nuclear pore complex interacting protein family member B8)
- NPIPB9 (nuclear pore complex interacting protein family member B9)
- NUTM2G (NUT family member 2G)
- OCLM
- OGT (O-linked N-acetylglucosamine (GlcNAc) transferase)
- PAN3 (poly(A) specific ribonuclease subunit PAN3)
- PEAK3 (PEAK family member 3)
- PHIP (PHIP subunit of CUL4-Ring ligase complex)
- PIK3CG (phosphatidylinositol-4,5-bisphosphate 3-kinase catalytic subunit gamma)
- PIKFYVE (phosphoinositide kinase, FYVE-type zinc finger containing)
- PROX2 (prospero homeobox 2)
- RC3H1 (ring finger and CCCH-type domains 1)
- RGS18 (regulator of G protein signaling 18)
- RSKR (ribosomal protein S6 kinase related)
- S100Z (S100 calcium binding protein Z)
- SIRPB2 (signal regulatory protein beta 2)
- SPDYE1 (speedy/RINGO cell cycle regulator family member E1)
- SPDYE16 (speedy/RINGO cell cycle regulator family member E16)
- SPDYE2 (speedy/RINGO cell cycle regulator family member E2)
- SPDYE21 (speedy/RINGO cell cycle regulator family member E21)
- SPDYE2B (speedy/RINGO cell cycle regulator family member E2B)
- SPDYE5 (speedy/RINGO cell cycle regulator family member E5)
- SPDYE6 (speedy/RINGO cell cycle regulator family member E6)
- SPDYE8 (speedy/RINGO cell cycle regulator family member E8)
- SPDYE9 (speedy/RINGO cell cycle regulator family member E9)
- SPN (sialophorin)
- TAS2R43 (taste 2 receptor member 43)
- TAS2R46 (taste 2 receptor member 46)
- TEC (tec protein tyrosine kinase)
- TET2 (tet methylcytosine dioxygenase 2)
- TEX52 (testis expressed 52)
- TNRC6B (trinucleotide repeat containing adaptor 6B)
- TSSK4 (testis specific serine kinase 4)
- USP15 (ubiquitin specific peptidase 15)
- WDFY2 (WD repeat and FYVE domain containing 2)
- ZMYM6 (zinc finger MYM-type containing 6)
- ZNF169 (zinc finger protein 169)
- ZNF808 (zinc finger protein 808)
- ZNF852 (zinc finger protein 852)
